GO term: basal dendrite arborization
Species: Sus scrofa
Database: Gene Ontology annotations
Description: The process in which the anatomical structures of a dendritic tree are generated on the basal neuron side and organized into dendritic branches.
Identifier: GO:0150020
Parent terms: is a dendrite arborization; is a basal dendrite morphogenesis
Aspect: biological process
Evidence codes: IEA electronic annotation

Genes annotated directly (2):
- NRP1 (neuropilin 1): involved in, IEA
- TAOK2 (TAO kinase 2): involved in, IEA
